Organism: Danio rerio
Source: Gene Ontology annotations
Aspect: molecular function
Evidence codes: IEA electronic annotation

Genes annotated directly (1):
- mthfr: enables, IEA

GO term: methylenetetrahydrofolate reductase (NADPH) activity
Catalysis of the reaction: (6S)-5-methyl-5,6,7,8-tetrahydrofolate + NADP+ = (6R)-5,10-methylene-5,6,7,8-tetrahydrofolate + NADPH + H+.
Identifier: GO:0106313
Parent terms: is a methylenetetrahydrofolate reductase [NAD(P)H] activity
